hypoxia-inducible factor-1alpha signaling pathway
Gallus gallus, Gene Ontology annotations

The series of molecular signals mediated by hypoxia-inducible factor (HIF1) in response to lowered oxygen levels (hypoxia). Under hypoxic conditions, the oxygen-sensitive alpha-subunit of hypoxia-inducible factor (HIF)-1 dimerizes with a HIF1-beta subunit (also called ARNT or aryl-hydrocarbon-receptor nuclear translocator), translocates to the nucleus and activates transcription of genes whose products participate in responding to hypoxia.

Identifier: GO:0097411
Synonyms: HIF1alpha pathway; hypoxia-inducible factor signaling; hypoxia-inducible factor-1alpha signalling pathway
Parent terms: is a intracellular signal transduction; part of cellular response to hypoxia
Aspect: biological process
Evidence codes: IEA electronic annotation

Genes annotated directly (1):
- PDK1 (pyruvate dehydrogenase kinase 1): involved in, IEA
